Organism: Canis lupus familiaris
Source: Gene Ontology annotations
Aspect: cellular component
Evidence codes: IBA biological aspect of ancestor; IEA electronic annotation

Genes annotated directly (4):
- ULK4 (unc-51 like kinase 4): is active in, IEA
- ODAD3 (outer dynein arm docking complex subunit 3): is active in, IBA | located in, IEA
- IFTAP (intraflagellar transport associated protein): is active in, IEA
- STK36 (serine/threonine kinase 36): is active in, IEA

Genes annotated directly: located in, IEA (15):
- ARMC9 (armadillo repeat containing 9)
- CILK1 (ciliogenesis associated kinase 1)
- GLI2 (GLI family zinc finger 2)
- IFT38 (intraflagellar transport 38)
- IFT54 (intraflagellar transport 54)
- IFT88 (intraflagellar transport 88)
- KIF7 (kinesin family member 7)
- LCA5 (lebercilin LCA5)
- LOC100686569 (proteasome subunit alpha type-6-like)
- NPHP3 (nephrocystin 3)
- RP1 (RP1 axonemal microtubule associated)
- RPGRIP1 (RPGR interacting protein 1)
- TUBB1 (tubulin beta 1 class VI)
- TUBB3 (tubulin beta 3 class III)
- TUBB4A (tubulin beta 4A class IVa)

GO term: ciliary tip
Part of the cilium where the axoneme ends. The ciliary tip has been implicated in ciliary assembly and disassembly, as well as signal transduction.
Identifier: GO:0097542
Synonyms: cilial tip; cilium tip; flagellar tip; flagellum tip
Parent terms: is a cellular anatomical structure; part of cilium
